Organism: Mus musculus
Source: miEAA, miRPathDB GO Biological process mature

microRNAs (5):
- mmu-miR-133b-3p
- mmu-miR-1905
- mmu-miR-1936
- mmu-miR-34b-3p
- mmu-miR-501-5p

microRNA set: negative regulation of hydrolase activity
